GO term: heme transport
Species: Candida tropicalis MYA-3404
Database: Gene Ontology annotations
Description: The directed movement of heme, any compound of iron complexed in a porphyrin (tetrapyrrole) ring, into, out of or within a cell, or between cells, by means of some agent such as a transporter or pore.
Identifier: GO:0015886
Synonyms: haem transport
Parent terms: is a nitrogen compound transport; is a iron coordination entity transport
Child terms with annotated genes: heme import into cell (3)
Aspect: biological process
Evidence codes: IEA electronic annotation

Genes annotated directly (1):
- FLC1 (putative flavin adenine dinucleotide transporter): acts upstream of or within, IEA

Further genes annotated to more specific terms (3):
FRP1, FRP2, ZCF20
